Relations of Homo sapiens CALM1 in MSigDB transcription factor motif sets, through Pathway Commons

CALM1 has its expression controlled by ATF2; ATF3; E2F1; EBF2; HAND1; HLF; MSX1; MYOD1; NF1; NFIL3; NR2F2; RREB1; SMAD4; SP1; TCF3; TFAP2C; VDR; ZBTB14; ZBTB18.